Organism: Homo sapiens
Source: Enrichr library miRTarBase 2017
Set type: experimentally supported targets of a microRNA
Resource: http://mirtarbase.mbc.nctu.edu.tw/

Genes (140):
C18orf32, HDAC1, CDK4, UBL4A, SHOC2, MDM4, HOXA13, LNPK, ADGRG3, SSBP2, MKNK2, ZDHHC16, KLHDC10, CCL22, BAZ2A, SATB2, MLLT1, FOXN3, PGAP4, COA8, SLC4A2, VASN, MET, CTIF, EDEM3,
PDXK, PPP1R11, UBXN2B, UST, FOSL1, NEAT1, ZNF623, SSX5, TMEM167A, ULBP2, PTPRJ, COPZ1, VAV3, SAR1A, GPR156, ATP6V1E1, CDC25A, RGP1, TGFBR2, TM9SF3, TSN, NUDT3, MAZ, GMNN, XBP1P1,
FZR1, ZNF551, MKLN1, MYCN, SEC61A1, HIRIP3, MAST3, DGAT2L6, MRNIP, DCTN5, RWDD2A, ZNF614, ATXN1L, TNRC18P2, ITGA11, SPAM1, FICD, EVI5L, SKI, NFE2L1, GAS1, CYTH3, IFNLR1, SHANK3, ANKS1A,
CLIC5, NEUROD2, POLL, LDHA, ZMYM4, BCL2L13, RALY, CPEB3, VPS37D, SMAD4, IER5, E2F3, ZNF644, PHF19, GIGYF1, PODXL, POTED, CNOT4, HSPA13, DNAAF3, MBD6, DDX19B, KMT2D, MAP4, AASDHPPT,
TPCN2, DDA1, RAB11FIP4, RDH11, MCFD2, PLA2G2D, TXNIP, EFNB1, SIRT1, SF3B3, MFSD8, CCNE2, JARID2, GMFB, SYNGR2, RRAGD, HSPA1B, KBTBD6, SESN2, MOAP1, TRPV2, CBX3, CDK6, ARHGAP1, FKBP8,
CRABP2, MIGA1, GXYLT2, ZRSR2P1, SHMT1, PAPLN, CDKN1B, DYRK3, BMP3, PEG10, SLC35G2, RTL8A, ITGB3, VCF1, VPS37B

Gene set: hsa-miR-449b-5p
